# pigmentation (GO:0043473)

Organism: Homo sapiens
Source: miEAA, GO Annotations indirect mature

microRNAs (148):
- hsa-let-7e-5p
- hsa-miR-1-3p
- hsa-miR-106b-5p
- hsa-miR-107
- hsa-miR-10b-5p
- hsa-miR-122-5p
- hsa-miR-1225-3p
- hsa-miR-1233-3p
- hsa-miR-1238-3p
- hsa-miR-124-3p
- hsa-miR-1247-3p
- hsa-miR-1257
- hsa-miR-1262
- hsa-miR-1268a
- hsa-miR-1268b
- hsa-miR-1277-5p
- hsa-miR-128-3p
- hsa-miR-137-3p
- hsa-miR-138-5p
- hsa-miR-146b-5p
- hsa-miR-148b-3p
- hsa-miR-17-5p
- hsa-miR-181a-5p
- hsa-miR-181c-5p
- hsa-miR-182-5p
- hsa-miR-1827
- hsa-miR-183-5p
- hsa-miR-186-5p
- hsa-miR-190a-3p
- hsa-miR-193a-3p
- hsa-miR-193b-3p
- hsa-miR-199b-5p
- hsa-miR-19a-3p
- hsa-miR-19b-3p
- hsa-miR-203a-3p
- hsa-miR-203b-3p
- hsa-miR-204-5p
- hsa-miR-20a-3p
- hsa-miR-20a-5p
- hsa-miR-20b-5p
- hsa-miR-211-5p
- hsa-miR-214-5p
- hsa-miR-218-5p
- hsa-miR-221-3p
- hsa-miR-222-3p
- hsa-miR-223-5p
- hsa-miR-26a-5p
- hsa-miR-27a-3p
- hsa-miR-27b-3p
- hsa-miR-297
- hsa-miR-3065-5p
- hsa-miR-30c-5p
- hsa-miR-32-5p
- hsa-miR-320a-3p
- hsa-miR-323a-5p
- hsa-miR-330-5p
- hsa-miR-335-5p
- hsa-miR-34a-5p
- hsa-miR-3529-3p
- hsa-miR-3672
- hsa-miR-370-3p
- hsa-miR-374a-5p
- hsa-miR-378a-3p
- hsa-miR-3924
- hsa-miR-3929
- hsa-miR-3940-3p
- hsa-miR-4287
- hsa-miR-4305
- hsa-miR-4478
- hsa-miR-4490
- hsa-miR-4501
- hsa-miR-4504
- hsa-miR-4517
- hsa-miR-4524a-3p
- hsa-miR-4524b-3p
- hsa-miR-4649-3p
- hsa-miR-4676-5p
- hsa-miR-4680-5p
- hsa-miR-4685-3p
- hsa-miR-4691-5p
- hsa-miR-4701-3p
- hsa-miR-4722-5p
- hsa-miR-4755-3p
- hsa-miR-4768-3p
- hsa-miR-4774-5p
- hsa-miR-485-5p
- hsa-miR-489-3p
- hsa-miR-493-5p
- hsa-miR-495-3p
- hsa-miR-497-3p
- hsa-miR-500a-5p
- hsa-miR-5011-5p
- hsa-miR-506-3p
- hsa-miR-511-3p
- hsa-miR-514a-5p
- hsa-miR-517-5p
- hsa-miR-519d-3p
- hsa-miR-545-3p
- hsa-miR-548ae-3p
- hsa-miR-548ah-3p
- hsa-miR-548aj-3p
- hsa-miR-548am-3p
- hsa-miR-548aq-3p
- hsa-miR-548c-3p
- hsa-miR-548j-3p
- hsa-miR-548n
- hsa-miR-548x-3p
- hsa-miR-549a-3p
- hsa-miR-5579-5p
- hsa-miR-5580-3p
- hsa-miR-5582-3p
- hsa-miR-5583-3p
- hsa-miR-562
- hsa-miR-567
- hsa-miR-5684
- hsa-miR-5688
- hsa-miR-5701
- hsa-miR-575
- hsa-miR-630
- hsa-miR-6514-3p
- hsa-miR-665
- hsa-miR-670-3p
- hsa-miR-6736-5p
- hsa-miR-6746-5p
- hsa-miR-6749-3p
- hsa-miR-6771-5p
- hsa-miR-6792-3p
- hsa-miR-6807-5p
- hsa-miR-6808-5p
- hsa-miR-6811-3p
- hsa-miR-6832-3p
- hsa-miR-6858-3p
- hsa-miR-6864-3p
- hsa-miR-6867-5p
- hsa-miR-6884-5p
- hsa-miR-6893-5p
- hsa-miR-7-1-3p
- hsa-miR-7-2-3p
- hsa-miR-7158-3p
- hsa-miR-7160-5p
- hsa-miR-8063
- hsa-miR-876-3p
- hsa-miR-9-5p
- hsa-miR-92a-3p
- hsa-miR-92b-3p
- hsa-miR-93-5p
- hsa-miR-940
- hsa-miR-96-5p
